Relations of Homo sapiens GALR3 in MSigDB transcription factor motif sets, through Pathway Commons

GALR3 has its expression controlled by MYOD1; STAT1; TCF3.